Organism: Homo sapiens
Source: Orphanet rare diseases and associated genes

Associated genes (3):
- GUCY2D (guanylate cyclase 2D, retinal): disease-causing germline mutation(s), PMID:22695961
- GUCA1A (guanylate cyclase activator 1A): disease-causing germline mutation(s) (gain of function), PMID:28125083
- PRPH2 (peripherin 2): disease-causing germline mutation(s), PMID:14557183

Disease: Central areolar choroidal dystrophy
A hereditary macular disorder, usually presenting between the ages of 30-60, characterized by a large area of atrophy in the centre of the macula and the loss or absence of photoreceptors, retinal pigment epithelium and choriocapillaris in this area, resulting in a progressive decrease in visual acuity.
Identifier: ORPHA:75377
Parent terms: is a Rare genetic isolated progressive predominantly macular disorder; is a Rare isolated progressive predominantly macular disorder
